Organism: Homo sapiens
Source: miEAA, NPInter precursor

microRNAs (3):
hsa-mir-194-2, hsa-mir-99a, hsa-mir-99b

microRNA set: C16orf87
